placenta blood vessel development
Homo sapiens, Gene Ontology annotations

The process whose specific outcome is the progression of a blood vessel of the placenta over time, from its formation to the mature structure.

Identifier: GO:0060674
Parent terms: is a blood vessel development; part of placenta development
Child terms with annotated genes: labyrinthine layer blood vessel development (5)
Aspect: biological process
Evidence codes: IEA electronic annotation; ISS sequence or structural similarity; TAS traceable author statement

Genes annotated directly (4):
- APELA (apelin receptor early endogenous ligand): involved in, ISS
- ITGB8 (integrin subunit beta 8): involved in, TAS PMID:19267251
- PKD1 (polycystin 1, transient receptor potential channel interacting): involved in, ISS; IEA
- PKD2 (polycystin 2, transient receptor potential cation channel): involved in, ISS; IEA

Further genes annotated to more specific terms (5):
- HES1 (hes family bHLH transcription factor 1)
- HEY1 (hes related family bHLH transcription factor with YRPW motif 1)
- HEY2 (hes related family bHLH transcription factor with YRPW motif 2)
- RBPJ (recombination signal binding protein for immunoglobulin kappa J region)
- TMED2 (transmembrane p24 trafficking protein 2)
